# 7-hydroxy-3-phenyl-2H-chromen-2-one

Organism: Homo sapiens
Source: DSigDB
Evidence: PubChem bioassay activity

Targets (9):
- GFER (growth factor, augmenter of liver regeneration)
- NOD2 (nucleotide binding oligomerization domain containing 2)
- BRCA1 (BRCA1 DNA repair associated): Potency 10.0 uM
- SENP7 (SUMO specific peptidase 7)
- CASP3 (caspase 3)
- SENP6 (SUMO specific peptidase 6)
- KLK7 (kallikrein related peptidase 7)
- SENP8 (SUMO peptidase family member, NEDD8 specific)
- RIPK2 (receptor interacting serine/threonine kinase 2)
